Organism: Homo sapiens
Source: Harmonizome dataset Pathway Commons Protein-Protein Interactions
Set type: interacting protein
Association: protein-protein associations from low-throughput or high-throughput protein-protein interaction data
Measurement: association by data aggregation

Genes (67):
ASAP1 BMI1 CBX2 CBX4 CBX6 CBX7 CBX8 CCDC158 CENPF CHD7 CSNK2A1 CSNK2A2 CSNK2B DFFB EED ELAVL1 ERCC6 FER GMNN H1-1 H4C6 HDAC2 HECTD1 HSPA1B HSPA8
KHDRBS2 MAPK11 MAPK14 MAPKAPK3 MKI67 MOV10 PCGF2 PCGF6 PHC2 PHC3 PPP1CA PPP1CC RING1 RNASEL RNF17 RNF2 RUVBL2 RYBP SAXO6 SCMH1 SCML1 SFMBT1 SFN SLC25A5 SMARCA5
SMC3 SMG1 STAMBPL1 UBA52 UBE2I USP11 USP7 WDHD1 YAF2 YWHAB YWHAE YWHAG YWHAH YWHAQ YWHAZ YY1 ZNF546

Gene list: PHC1
polyhomeotic homolog 1 (Drosophila). This gene is a homolog of the Drosophila polyhomeotic gene, which is a member of the Polycomb group of genes. The gene product is a component of a multimeric protein complex that contains EDR2 and the vertebrate Polycomb protein BMH1. The gene product, the EDR2 protein, and the Drosophila polyhomeotic protein share 2 highly conserved domains, named homology domains I and II. These domains are involved in protein-protein interactions and may mediate heterodimerization of the protein encoded by this gene and the EDR2 protein. [provided by RefSeq, Jul 2008] (NCBI Entrez Gene Database, 1911)
Link: http://www.ncbi.nlm.nih.gov/gene/1911
